# JUN (Jun proto-oncogene, AP-1 transcription factor subunit)

Organism: Homo sapiens
Source: LncTarD

Positively regulated targets (1):
- LINC01419 (long independently transcribed non-coding RNA 1419): Hepatocellular carcinoma, transcriptional regulation, cell proliferation(+);cell migration(+); PMID 32522890
